# vacuolar acidification

Organism: Canis lupus familiaris
Source: Gene Ontology annotations
Aspect: biological process
Evidence codes: IBA biological aspect of ancestor; IEA electronic annotation

Any process that reduces the pH of the vacuole, corresponding to an increase in hydrogen ion concentration.

Genes annotated directly: involved in, IBA (4):
ATP6V0D1, ATP6V0D2, ATP6V1D, VMA22

Genes annotated directly: involved in, IEA (4):
ATP6V0A1, ATP6V1B1, DMXL1, DMXL2

Genes annotated directly: involved in, IBA; IEA (4):
- TCIRG1 (T cell immune regulator 1, ATPase H+ transporting V0 subunit a3)
- ATP6V0A2 (ATPase H+ transporting V0 subunit a2)
- ATP6V0A4 (ATPase H+ transporting V0 subunit a4)
- ATP6V1B2 (ATPase H+ transporting V1 subunit B2)

Further genes annotated to more specific terms (10):
CLN3, SNAPIN, VMA12, PPT1, CLN6, LAMP1, ATP6V1H, CLN5, VMA21, ATP6AP2

Identifier: GO:0007035
Parent terms: is a intracellular pH reduction
Child terms with annotated genes: lysosomal lumen acidification (10)
